Organism: Mus musculus
Source: Rat Genome Database disease ontology annotations
Evidence codes: IAGP association of genotype and phenotype; ISO sequence orthology

Genes annotated directly (1):
- Cavin1 (caveolae associated 1): IAGP from MouseDO; ISO from CTD; ISO from OMIM; 1 more

Disease: congenital generalized lipodystrophy type 4
A congenital generalized lipodystrophy that has material basis in an autosomal recessive mutation of CAVIN1 on chromosome 17q21.2.
Identifier: DOID:0111138
Synonyms: Berardinelli-Seip congenital lipodystrophy type 4, with muscular dystrophy; BSCL4; CGL4; GCL4; generalised congenital lipodystrophy type 4; generalised congenital lipodystrophy with myopathy
Parent terms: is a congenital generalized lipodystrophy
